RNA 3'-end processing
Schizosaccharomyces pombe, Gene Ontology annotations

Any process involved in forming the mature 3' end of an RNA molecule.

Identifier: GO:0031123
Synonyms: RNA 3' end processing
Parent terms: is a RNA processing
Child terms with annotated genes: mitochondrial RNA 3'-end processing (5); mRNA 3'-end processing (28); rRNA 3'-end processing (16); sno(s)RNA 3'-end processing (11); snRNA 3'-end processing (14); tRNA 3'-end processing (7); regulatory ncRNA 3'-end processing (7); co-transcriptional RNA 3'-end processing, cleavage and polyadenylation pathway (23)
Aspect: biological process
Evidence codes: IBA biological aspect of ancestor; IEA electronic annotation; ISO sequence orthology; ISS sequence or structural similarity

Genes annotated directly (4):
- cid14 (TRAMP complex poly(A) polymerase subunit Cid14): involved in, IBA; IEA
- cid11 (poly(A) polymerase Cid11): involved in, ISS
- pla1 (mRNA cleavage and polyadenylation specificity factor poly(A) polymerase Pla1): involved in, IEA
- dbl8 (ATP-dependent RNA helicase Dbl8): involved in, ISO

Further genes annotated to more specific terms (60):
- ago1 (argonaute)
- cbf5 (pseudouridylate synthase Cbf5)
- cca1 (tRNA nucleotidyltransferase)
- cca2 (ATP/CTP tRNA nucleotidyltransferase)
- cft1 (mRNA processing protein Cft1)
- cft2 (mRNA processing protein Cft2)
- cid12 (poly(A) polymerase Cid12)
- csl4 (exosome subunit Csl4)
- ctf1 (cleavage and polyadenylation specificity factor complex subunit Ctf1)
- cti1 (Cut3-interacting exosome subunit Cti1)
- dis2 (type 1 serine/threonine-protein phosphatase catalytic subunit Dis2)
- dis3 (3'-5' exoribonuclease subunit Dis3)
- erh1 (protein erh1)
- eri1 (double-strand siRNA ribonuclease Eri1)
- fib1 (fibrillarin)
- ipa1 (mRNA processing protein)
- iss1 (fip1-like pre-mRNA polyadenylation factor)
- lsc1 (Lsk1 associated cyclin)
- lsg1 (Lsk1 complex gamma subunit lsg1)
- lsk1 (P-TEFb-associated cyclin-dependent protein kinase Lsk1)
- mmi1 (YTH family RNA-binding protein Mmi1)
- mpe1 (RBBP6 family ubiquitin-protein ligase E3)
- mpn1 (3'-5'-RNA exonuclease Mpn1)
- msi2 (cleavage factor complex subunit)
- mtr3 (exosome complex component mtr3)
- pac1 (double-strand-specific ribonuclease Pac1)
- pcf11 (cleavage and polyadenylation specificity factor)
- pfs2 (mRNA cleavage and polyadenylation specificity factor complex, WD repeat protein Pfs2)
- pin1 (peptidyl-prolyl cis-trans isomerase Pin1)
- ppn1 (cleavage and polyadenylation specificity factor complex-associated protein)
- pta1 (cleavage and polyadenylation specificity factor complex subunit Pta1)
- rex1 (3'-5'- exoribonuclease Rex1)
- rex3 (exonuclease Rex3)
- rhn1 (RNA polymerase II transcription termination factor)
- rna14 (cleavage and polyadenylation specificity factor complex subunit Rna14)
- rna15 (RNA-binding protein)
- rpb1 (DNA-directed RNA polymerase II subunit Rpb1)
- rpc11 (DNA-directed RNA polymerase III core subunit Rpc11)
- rpm1 (3' ssRNA-specific 3'-to-5' exonuclease)
- rpm2 (ATP-dependent RNA helicase Rpm2)
- rps21 (40S ribosomal protein S21)
- rrp4 (exosome subunit Rrp4)
- rrp40 (exosome subunit Rrp40)
- rrp41 (exosome 3'-5' phosphorolytic exoribonuclease Rrp41)
- rrp42 (exosome subunit Rrp42)
- rrp43 (exosome subunit Rrp43)
- rrp45 (exosome subunit Rrp45)
- rrp46 (exosome subunit Rrp46)
- rrp6 (exosome 3'-5' exoribonuclease subunit Rrp6)
- seb1 (poly(A)site selection protein Seb1)
- sla1 (La-motif domain-containing protein)
- SPOM_SPAC22H10.05C (cleavage and polyadenylation specificity factor complex subunit)
- SPOM_SPBC4.02C (rRNA methyltransferase)
- ssu72 (RNA polymerase II CTD phosphatase Ssu72)
- swd22 (Set1C-histone-H3K4 methyltransferase complex subunit Swd2)
- tri1 (CAF1 family ribonuclease)
- trz1 (3' tRNA-processing endonuclease tRNAse Z L2 Trz1)
- trz2 (3'-tRNA-processing endonuclease Trz2)
- ysh1 (cleavage and polyadenylation specificity factor complex endoribonuclease subunit Ysh1)
- yth1 (cleavage and polyadenylation specificity factor complex subunit Yth1)
